# GCN5

Organism: Saccharomyces cerevisiae
Source: Enrichr library PPI Hub Proteins
Set type: proteins that physically interact with the named protein or belong to its complex
Resource: http://amp.pharm.mssm.edu/X2K

Genes (229):
AAH1, ACS2, ACT1, ADA2, ADE3, ADH1, ADH2, ADH3, AHC1, AHC2, ANB1, APIAP2, ARO2, ARP7, ASN1, ASN2, BDF1, BRX1, CBC2, CDC14, CDC33, CHD1, CLU1, CRZ1, CTS2,
EAF1, EFT1, ENO2, FBA1, FET4, GAL11, GAT1, GCN5, GFA1, GIP3, GLC7, GLT1, GUA1, HEF3, HEM13, HFI1, HHF1, HHO1, HHT1, HOS3, HSF1, HSM3, HSP82, HTA1, HTA2,
HTB1, HTB2, HTZ1, HYP2, IMD1, IMD2, IMD3, IMD4, ISW1, KCS1, MCM2, MED1, MED4, MED6, MED7, MED8, MGA2, MIS1, MOT1, MSN2, MSN4, NAP1, NET1, NGG1, NIF3,
NOP56, NPL6, NUT1, PBP1, PFE0130C, PFK1, PFK2, PGK1, PNC1, PPZ2, PRB1, PSA1, PSK1, RGR1, RIB4, RIO1, RPB4, RPL10, RPL11A, RPL13B, RPL14A, RPL15A, RPL15B, RPL16A, RPL16B,
RPL17A, RPL18A, RPL19A, RPL1A, RPL21A, RPL21B, RPL25, RPL28, RPL3, RPL30, RPL31A, RPL31B, RPL32, RPL38, RPL40A, RPL4A, RPL4B, RPL8A, RPL8B, RPL9A, RPL9B, RPP0, RPP2A, RPP2B, RPS11A,
RPS13, RPS14A, RPS14B, RPS15, RPS17A, RPS18A, RPS19B, RPS1A, RPS1B, RPS2, RPS20, RPS22A, RPS24A, RPS25A, RPS25B, RPS29B, RPS3, RPS4A, RPS6A, RPS8A, RRB1, RSC2, RSC30, RSC4, RSC58,
RSC6, RSC8, RSC9, RSP5, RTG1, RTG3, RTT102, RVB2, SAP30, SDS22, SEC24, SET3, SFB2, SGF11, SGF29, SGF73, SHM1, SHM2, SIN4, SNF12, SNF5, SOD2, SOH1, SPC29, SPT15,
SPT20, SPT3, SPT7, SPT8, SRB6, SRO9, SSA2, SSA3, SSA4, SSB1, SSN3, SSN8, STH1, STI1, SUM1, SUS1, SVP26, SWI1, SWI3, SWI5, TADA2A, TAF10, TAF12, TAF14, TAF2,
TAF5, TAF6, TAF7, TAF9, TDH1, TDH2, TDH3, TEF1, TFC1, TRA1, TRI1, TRP3, TRP5, TUB2, UBP8, UBX6, UGP1, URA7, VAS1, VMA1, VMA2, VMR1, YAP1, YDJ1, YEF3,
YHB1, YPI1, YSH1, YTA7
